Organism: Rattus norvegicus
Source: miEAA, GO Annotations indirect mature

microRNAs (10):
rno-miR-378a-5p, rno-miR-16-5p, rno-miR-1-3p, rno-miR-215, rno-miR-17-5p, rno-let-7d-5p, rno-miR-378a-3p, rno-miR-26a-5p, rno-miR-292-5p, rno-miR-27a-3p

microRNA set: smooth endoplasmic reticulum (GO:0005790)
